Compound: GW817396X
Species: Homo sapiens
Database: DSigDB
Evidence: kinase inhibitor profiling, GSK panel

Targets (2):
- GSK3A (glycogen synthase kinase 3 alpha): 12.28% of control activity at 1uM
- ABL1 (ABL proto-oncogene 1, non-receptor tyrosine kinase): 14.59% of control activity at 1uM; 13.86% of control activity at 1uM; 11.19% of control activity at 1uM
